# Bartter syndrome type 2

Organism: Homo sapiens
Source: Orphanet rare diseases and associated genes

Associated genes (1):
- KCNJ1 (potassium inwardly rectifying channel subfamily J member 1): disease-causing germline mutation(s), PMID:26963954

Identifier: ORPHA:620220
Parent terms: is a Bartter syndrome; is a Rare disorder potentially indicated for kidney transplant
